# positive regulation of glomerular mesangial cell proliferation

Organism: Bos taurus
Source: Gene Ontology annotations
Aspect: biological process
Evidence codes: IEA electronic annotation

Any process that increases the frequency, rate or extent of glomerular mesangial cell proliferation.

Genes annotated directly (1):
- IL6R (interleukin 6 receptor): involved in, IEA

Further genes annotated to more specific terms (1):
- EGR1 (early growth response 1)

Identifier: GO:0072126
Parent terms: is a regulation of glomerular mesangial cell proliferation; is a positive regulation of cell proliferation involved in kidney development
Regulates: positively regulates glomerular mesangial cell proliferation
Child terms with annotated genes: positive regulation of glomerular metanephric mesangial cell proliferation (1)
